Organism: Sus scrofa
Source: Gene Ontology annotations
Aspect: biological process
Evidence codes: IBA biological aspect of ancestor; IEA electronic annotation

Genes annotated directly (5):
- EFR3A (EFR3 homolog A): involved in, IEA
- NAPA (NSF attachment protein alpha): involved in, IEA
- RPH3A (rabphilin 3A): involved in, IEA
- SNCA (synuclein alpha): involved in, IEA; IBA
- SV2A: involved in, IBA; IEA

Genes annotated directly: involved in, IBA (8):
SNAP25, OTOF, SNAP23, RIMS3, UNC13C, RIMS1, SNAP29, UNC13A

GO term: synaptic vesicle priming
A process that converts synaptic vesicles to a state of competence for calcium triggered fusion with the active zone membrane by bringing the two membranes into very close proximity. Priming typically (but not always) occurs after docking (Jahn and Fasshauer, 2012). Primed vesicles are also capable of spontaneously fusing with the active zone membrane.
Identifier: GO:0016082
Parent terms: is a protein-containing complex assembly; is a exocytic process; part of synaptic vesicle exocytosis
